# nervous tissue neoplasm

Organism: Homo sapiens
Source: Harmonizome dataset HPO Gene-Disease Associations
Set type: phenotype
Association: gene-phenotype associations by mapping disease genes to disease phenotypes
Measurement: association by data aggregation

A neoplasm derived from nervous tissue (not necessarity a neoplasm located in the nervous system). (Human Phenotype Ontology, HP_0030060)

Genes (36):
APC, ASCL1, BDNF, BRAF, CDKN2A, CHEK2, EDN3, ERBB2, GABRD, GDNF, GPC3, GPC4, H19, KCNAB2, MLH1, MSH2, MSH6, NBN, NF1, NF2, NME1, PALB2, PHOX2B, PMS2, PRDM16,
PTCH1, PTPN11, RAF1, RB1, RET, RUNX1, SDHB, SKI, TP53, TSC1, TSC2

Link: http://compbio.charite.de/hpoweb/showterm?id=HP:0030060
